Transcription factor: Zfp276 (zinc finger protein (C2H2 type) 276)
Species: Mus musculus
Database: DoRothEA, low-confidence levels D and E
Confidence scale: A (highest, curated) to E (lowest, predicted from motifs or co-expression)

Confidence E, positive mode of regulation (774):
Cnot9, Gba2, Dnhd1, Taf4, Zap70, Cdrt4, Dazap1, Zfy2, Nelfa, Aplp2, Cep164, Iapp, Nisch, Klc1, Lztr1, Ydjc, Traf3ip3, Sugp2, Kdm5c, Dele1, Fastk, Tbc1d10a, Mier2, Matk, Ddx39b,
Top1mt, Thoc1, Fchsd1, Engase, Slc12a9, Eola1, Npffr1, Mxd3, Kifc2, Med15, Rasa2, Taz, Ints11, Kcnab3, Cdc37, Rbm34, Tnfrsf25, Ing5, Zfp202, Cldn15, Zbtb8b, Naa10, Kntc1, Plekhn1, Lime1,
Rhot2, Ssty2, Clasrp, Actr5, Rexo1, Pole, Crygs, Lpar2, Ksr1, Aspscr1, Catsperh, Zfp110, Lat, Capza2, Rab24, Slc23a1, Rps28, Kat2a, Ankle1, Rdh7, Rtel1, Dtx2, Hook2, Limk2, Hdac6,
Sirt7, Cdk10, Psmg3, Mst1, Lpin3, Smg5, Fam193b, Zgpat, Jag2, Tspyl1, Dmap1, Fbxw7, Sema4c, Sdr39u1, Ilkap, Dgkz, Ifi214, Cenpt, Taf1d, U2af1, Ap1g2, Rell2, Zdhhc8, Ppt2, Ccnl2,
Mapkbp1, Stk11ip, Ciita, Rps19, Ptpn23, Ranbp1, Ankhd1, Glyctk, Npdc1, Cyp2d22, Pogz, Cchcr1, Stat2, Pou5f1, Plch2, Nckap5l, Ptpn2, Srsf7, Trim3, Als2cl, Tmem256, Aldh16a1, Ddx56, Rdh16, Ankrd13d,
Pld2, Zfp941, Jsrp1, Brf1, Snorc, Tecpr1, Dus3l, Stag3, Arrdc1, Ccdc137, B4galt7, Brd9, Gpc2, Lpcat4, Chtf18, Rasal3, Carmil3, Spns1, Cyp2d40, Catsperg2, Ezh2, Pbx4, Otud5, Prkd2, Pacs2,
Zfyve28, Spin2g, Def6, Bmp1, Nfe2l3, Gtf3c5, Hinfp, Cdan1, Micall2, Smg9, Cc2d1a, Zfp207, Cnpy2, Phrf1, Egln2, Ccnl1, Atg16l2, Stk11, Arhgap27, Thoc6, Gga1, Kcnk7, Men1, Srsf2, Csnk1e,
Cstf3, Zcchc8, Pisd, Gigyf1, Dnah17, Nfkbid, Hnrnph3, Ddt, Spin2f, Setd4, Rdh16f1, Ddx39a, 3110040N11Rik, H2bc18, Mrpl53, Sfi1, BC017158, Pcmt1, Nphp4, Spata6l, Slc8b1, Zbtb17, Hps4, Nagk, Ilf3,
Trmt1, Ccdc78, Cfap298, Ifi213, Cog7, Arap1, Neurl4, Myo15b, Tvp23a, Hnrnph1, Prdm15, Ccdc88b, Med12, Myo19, Phf12, Ltb4r2, Mau2, Gdi1, Fes, Exd1, Cox19, Ptpn18, Cyth2, Ppp2r3d, Mcf2l,
Rslcan18, Ppp1r37, Ggt1, Dffb, Ciao3, Faah, Rbm33, Slc75a1, Rpl36al, Ccnt2, Acsf3, Fbrs, Dcst1, Dnajc17, Cyp2d26, Rbm39, Rdh1, Recql5, Eif2b5, Pabpc1l, Chfr, Akt2, Pomgnt1, Cxxc1, Zfp692,
Ncoa4, Rce1, Cdk11b, Slc26a6, Ptbp1, Atat1, Dhrs1, Safb, Tyk2, Nat9, Bud23, Atg4b, Gramd1a, Tbcd, Mib2, Zfp369, Rabep2, Esd, Hcn3, Dvl1, Lemd2, Cyp2d10, Leng8, Ralgds, Slc25a22,
Adam8, Luc7l, Thop1, Kri1, Cybc1, Pomt2, Atp13a1, Ddx55, Sag, Rbck1, Scrib, Stk36, Itpr3, Taok2, Nasp, Haus5, Ip6k2, Rnf166, Gtf2h4, 1810009A15Rik, Ndst2, Cyp2d11, Capn15, Pfkl, Prr5,
Hgs, Mettl3, Map3k6, Dgat1, Dhx34, Tnfrsf14, Ccdc88c, Ndor1, Mrrf, C8g, Klhdc4, Tmem175, Fzr1, Dennd4b, Adh5, Rrp1, Zfy1, Catsper2, 1810030O07Rik, Acap3, Stk25, Brat1, E4f1, Zc3h8, B4galt3,
Dstn, Eml3, Asb6, Lmf2, Pced1a, Prkrip1, Zbtb48, Slc26a1, Atxn2l, Trappc14, Dxo, Sgsm2, Polg, U2af2, E2f5, Wdr59, Catsperg1, Polr2h, Matcap1, Traf2, Prpf3, Lrch4, Crtc2, Msto1, Dcst2,
Bivm, Irf3, Wdr73, Mutyh, Skic2, Ca5a, Max, Ssty1, Naxd, Pmfbp1, Acat1, Hars2, Slx4ip, Zfp316, Fam111a, Miox, Mink1, Tcf3, Nadk, Ube2o, Myo9b, Arid3b, Las1l, Nelfcd, Sgsm3,
Phkg2, Ncbp3, Sars2, Mzf1, Syvn1, Mus81, Cyp2d9, Dnah1, Mrnip, Lsm7, Atpaf2, Cyth1, Galns, Card14, Pask, Cers5, Evl, Cyp2d12, Psme3ip1, Dpp9, Msantd2, Fcsk, Rdh16f2, Pigg, Cops7b,
Man2c1, Gripap1, Cramp1, Gps2, Wrap73, Ccdc12, Cdk9, Hdac10, Polm, Ubap1l, Bin3, Setdb1, Sall4, Gga3, Kdm2b, Abhd17a, Nbeal2, Vps16, Yju2b, Uckl1, Mbd1, Csnk1g2, Kctd13, Polr2j, Vars2,
Mrpl38, Osbpl7, Gphr, Ewsr1, Ddx31, Mknk1, Coq4, Khdc4, Ogfr, Ofd1, Chkb, Miga2, Nckap1, Syngap1, Mapk8ip3, Paxx, Gtpbp3, Aars2, Parp12, Entpd6, Trim11, Usp9x, Haghl, Cmtm1, Tjap1,
Usp21, Mical1, Clk3, Rgs14, Ankmy1, Rin1, Ap4b1, Pla2g4b, Acad8, Tmem134, Cep95, Fhod1, Tep1, Depdc5, Pold1, Bicra, Tmem259, Cdk5rap1, Nol12, Spin2e, Gatd1, Nup85, Ddx51, Coro7, Telo2,
Rbm4, Phykpl, Rusc1, Adam15, Pgm3, Hmbox1, Irf7, Mapk11, Dock6, Tap2, Arhgef1, Upf1, Mef2b, Zfyve27, Tsen54, Strada, Kmt5c, Srsf4, Exosc10, Myh3, Cttn, Snap29, Taf1c, Plpp5, Ivns1abp,
Pcnx3, Tatdn2, Med24, Crocc, Zfp523, Ttc13, Tmem234, Kmt2b, 2310033P09Rik, Mtg1, Tepsin, Rdh19, Zxdc, Zfp839, Acin1, Qtrt1, Ccdc17, Scamp4, Mllt6, Rnf114, Nlrp1b, Tubgcp6, AU040320, Proser3, Slc35h1,
Fbf1, Abcf3, Smarcd1, Arap3, Arl6ip4, Eif4a1, Mdm4, Tmco6, Nfatc2ip, Gsdmd, Idua, Arhgef40, Ten1, Hmgxb3, Vps52, Zswim8, Xrcc3, Msl3, Pick1, Dis3l2, Camkk2, Prr14, Arfrp1, Tonsl, Adat2,
Tent4a, Ascc2, Sh3bp2, Mogs, Map3k14, Ogfod2, Neil1, Pcgf3, Inpp5e, Mapk12, Rtkn, Ankk1, Cad, Dgka, Dip2a, Fkbp11, Cpt1b, Mapk15, Rnf207, Cars2, C2cd2l, Mta1, Tyw5, Rnf44, Hypk,
Ercc5, Anks3, Pnn, Abhd16a, Trim41, Tut1, Msh5, Mov10, Arhgap32, Il18bp, Pias3, Reep4, Vill, Akna, Dhps, Mst1r, Ehmt1, Sin3b, Plekhg5, Tmem86b, Ss18l1, Cul9, Sgsh, Csk, Ddx41,
Capn10, Rassf1, Rhpn1, Gtpbp2, Stard3, Lmbr1l, Ncln, Pgap2, LTO1, Wdr27, Ulk3, Cyp2d34, Ttc7, Ankzf1, Lrrc56, Nek8, Snapc4, Mms19, 9430015G10Rik, Zfand2b, Stx16, Pgghg, Rbm19, Trmt2a, Cactin,
Acaa1a, Pom121, Sympk, Acap1, Vps53, Srrt, Pkd2l2, Uqcc1, Grin3b, Prr3, Dph7, Man1b1, Hexd, Spout1, Ifi208, Wdr90, Zfp335, Zc3h18, Fbxl6, Acaa1b, Pcbp1, Slc9a5, Ddx11, Ptov1, Usf1,
Ikbkb, Gak, Slc25a39, Setd5, Hdac7, Itgb7, 1700102P08Rik, Atad2b, Mlkl, Tnk2, Dgkq, Cntrob, Unk, Niban3, Cmc1, Arhgap4, Akap8l, Rraga, Nlrp1a, Phka2, Ceacam19, Arfgap1, Pnkp, Spin2d, Anapc2,
Ppp1r35, Srrm2, Rab4b, Arhgap39, Dcaf15, Zdhhc18, Stx4a, Irf9, Fam98c, Nadsyn1, Clec16a, Tmem138, Rdh9, Pidd1, Rad9a, Kcnj14, 0610030E20Rik, Dus1l, Tmc6, Slc13a5, Tle3, Tcirg1, Cc2d1b, Cnot3, Cep72,
Maml1, Ppil2, Zmiz2, Rbm6, Ppan, Safb2, Apba3, Orc6, Rbm5, Trmu, Vps9d1, Zfp961, Grk2, Leap2, Tmc8, Chd1l, Ranbp10, Sprn, Maskbp3, Dusp28, Pgs1, Ccdc57, Sult5a1, Trim27, Pan2,
Acy1, Pik3c2b, Zmynd19, Snrnp70, Ube2g2, Trex2, Rhbdf2, Eme2, Aup1, Abcc10, Rec8, Adpgk, Zfp78, Abcd4, Cdk5rap3, Pam16, Ppp6r2, Lig1, Csnk2b, Sfswap, Sf3a2, Faap100, Mroh1, Scly, Mrpl46,
Ap5z1, Sipa1, Arhgef19, Rnf126, Fhip2b, Mettl17, Atp6v1c2, Aarsd1, Ttll4, Farp2, Elmo3, Entr1, Axin1, Bcs1l, Sppl2b, Slc25a29, Cox6b2, Pofut2, Clk2, Guk1, Trabd, Atxn7l2, Spg7, Eya3
